Organism: Drosophila melanogaster
Source: FlyBase phenotype annotations (phenotypic class, or the anatomical structure affected)

Genes whose perturbation gives this phenotype (4):
- aos (argos): aos<Δ7> PMID:9693145
- Dscam1 (Down syndrome cell adhesion molecule 1): Dscam1<05518> (embryonic stage) PMID:36454543
- msn (misshapen): msn<06683> PMID:9205135
- pros (prospero): pros<10419> PMID:9205135; pros<02526> PMID:9205135

Further genes annotated to more specific terms (4):
- Gfrl (Glial cell line-derived neurotrophic family receptor-like)
- Pink1 (PTEN-induced putative kinase 1)
- Ret (Ret oncogene)
- wg (wingless)

Phenotype: frontal ganglion
Ganglion of the stomatogastric system, located at the anterior region of the embryonic and larval brain.
Identifier: FBbt:00005803
Parent terms: is a ganglion; part of stomatogastric nervous system
Child terms with annotated genes: embryonic frontal ganglion (4)
